Organism: Danio rerio
Source: ZFIN single-gene phenotypes, by affected structure or process
Aspect: zebrafish anatomy

Genes whose perturbation gives this phenotype (3):
- atp2b1a (ATPase plasma membrane Ca2+ transporting 1a): (morphology) WT + MO1-atp2b1a ZDB-PUB-090217-47
- gcm2 (GCM transcription factor 2): (decreased amount) WT + MO4-gcm2 ZDB-PUB-110823-31
- apcdd1l (APC down-regulated 1 like): (increased distribution) WT + MO1-apcdd1l + MO4-tp53 ZDB-PUB-200423-9

Further genes annotated to more specific terms (24):
aqp1a.1, asic4b, atp6v1aa, ca2, ednraa, esrra, foxi3a, foxi3b, fxyd11, mafba, mib1, notch1a, nr3c1, oxt, prl, rhbg, rhcgb, slc12a10.2, slc2a13b, slc9a3.2, sox10, stc1l, trpv4, trpv6

Phenotype: integument ionocyte
Ionocyte located in the integument during embryonic and larval stages.
Identifier: ZFA:0005325
Synonyms: skin ionocyte
Parent terms: is a ionocyte; part of integument
Child terms with annotated genes: NaK ionocyte (13); vH ionocyte (19); NCC ionocyte (4)
